ZBTB20 (zinc finger and BTB domain containing 20)
Homo sapiens, ChEA3 tissue library, brain

Content: genes co-expressed with the factor in samples of this tissue

Co-expressed genes (300):
SULT1B1, CCDC88A, ADAMTSL3, KPNA5, CYP3A5, ANKRD36C, DST, NEDD4, PGM5P2, USP8, FAM228B, TMEM212, WDPCP, AP000769.1, ASTN2, PEAK1, TBC1D8B, ANKRD36, SPP2, SHISA9, VPS13C, CLN5, AC006509.7, TMEM45A, RPAP2,
ARAP2, CYSLTR1, FRK, PCDH9, CFAP54, KIAA1328, ANKRD36B, ANKRD12, FSIP2, GRAMD4P3, HLA-DQA1, MAN1A2, SFT2D2, RPS6KA5, BLOC1S6, ANKRD36BP2, CHD9, RP11-47I22.4, ATP9B, FAM241A, BAZ2B, CFLAR, NPM1P40, GCC2, MIPOL1,
CCDC144A, KCNE4, ATP10B, CCDC144CP, ASB3, ANKRD20A1, XAF1, ADAM32, MORC4, FTO, ABCC9, GPM6A, AHI1, HTN1, GOLGB1, KYNU, KCNJ2, CD47, ZC3H11D, MAB21L3, SYCP2, BDP1, RYR3, FBXO15, RASEF,
ODF2L, NABP1, MYLK3, SDCCAG8, TTLL7, NEMF, PPP1R9A, ITPR2, SOD2, CCDC7, CCDC144BP, OPHN1, ANKRD20A3P, SPINK9, REXO1L1P, ZNF471, NEDD4L, NCALD, SPTLC3, PCM1, PHC3, PDGFA, DDX6, ATM, ZSCAN30,
ROCK2, MACF1, CTD-2062F14.2, PPM1K, CEP290, TNRC6B, PCNX2, RP11-749H20.3, TCAF2, NOPCHAP1, ERBIN, ASH1L, JMJD1C, ASPA, PURA, ANKRD18A, PNISR, CEP350, ZNF483, GPR155, PRRG3, YIPF4, ARHGAP5, GRIA2, ITSN2,
CFAP69, CCDC91, LRRC7, WDFY3, ARID4A, ZC3H6, PPFIA2, FAM171B, IL1RAPL1, DMXL1, RP11-556G22.1, ATP13A4, TTN, NAV3, BLTP1, RNPC3, SLC8A1, GMFB, RP11-536C10.3, DMD, LYST, TNIK, TULP4, ANKRD26, ACVR1C,
DNAH7, PARP15, SGK3, INTU, ZNF638, STK3, RALGAPA1, TBC1D32, N4BP2L2, KMT2C, CPLANE1, REL, CACNB4, KLRD1, CCDC171, BRWD1, SEPTIN7, SLC38A6, NBEA, SPAG9, APC, ANKRD26P3, RB1CC1, CMYA5, DGKB,
FAT3, SYNE1, CSMD3, RYR2, MYO9A, ANKRD20A5P, ZNF121, KCNJ3, TAOK3, ADGRB3, SECISBP2L, ZNF37A, PEG3, MYCBP2, FUT9, FCRL5, ADD3, HOOK3, RAD50, MPV17L, PUS7L, RANBP3L, CDKL5, CEP126, ANKS1B,
ZFYVE16, ERICH3, VPS13B, LRP1B, SNTG1, PLCB1, DOCK7, TAOK1, CREBRF, TMEM182, ZNF37BP, UBE3A, DNAH6, AL023806.1, KMT2E, SCN1A, FBXW7, MAP9, GABRB1, RABGAP1L, ZNF493, AQP4, NRSN1, PREX2, CLIP1,
HTR4, SENP7, HNRNPA1P54, PPP3CA, PIAS2, FRYL, RP11-113I24.1, ATP2B1, ACOT11, DGKH, MCTP1, DOCK4, BRD10, ANK3, MGAT4C, CAPS2, KIF3A, DGKI, TMEM106B, HTN3, KLHL24, ABCA9, KAT7, PMP2, ATXN1,
FOXP1, AC026348.1, NTRK3, NRXN1, GABRA4, MAP3K5, SLITRK4, ARHGAP15, RIMS1, MCF2L2, PCDHA4, BMPR1B, GUCY1A2, NF1, ERC2, AKAP11, MYO6, LIFR, TFPI, ATP8A1, DOCK10, MAGI2, CCDC122, SPECC1, MAP2,
TRAPPC3L, CFAP251, CCDC30, RUFY2, ANKRD20A2P, BIRC6, AKAP5, PAK3, SLC9A7, JMY, KCNN3, PIK3C3, SNX13, SCN3A, KIF21A, PDE7B, GABRA2, ABCA6, PCLO, CCDC125, RPL39P29, LUC7L3, UBR3, AP002962.1, PDE4DIP
